Organism: Homo sapiens
Source: Harmonizome dataset GeneRIF Biological Term Annotations
Set type: biological term
Association: gene-biological term associations from literature-supported statements describing functions of genes
Measurement: association by literature curation

Genes (47):
AAAS ADAMTS13 AGO2 BTNL2 CD99 CDH13 CENPT CNOT1 CNOT2 CNOT3 CPLX1 CX3CL1 CX3CR1 ELK1 GET3 ICAM1 IFNAR1 IFNAR2 IQGAP1 KCNQ1 MCTP1 MCTP2 MDGA1 MIR20A MUL1
MYH6 NDC1 NDC80 OPA1 PEX19 PEX26 PIK3CG PRNP RB1 RHOA RHOC RPSA SDC2 STAMBP STAMBPL1 TMPO TNF TNFRSF10C TTPA VCAM1 VHL VWF

Gene set: anchored
